Organism: Xenopus laevis
Source: Alliance of Genome Resources disease annotations
Evidence codes: IEA electronic annotation

Associated genes (1):
- lztfl1.L (leucine zipper transcription factor like 1 L homeolog): implicated via orthology, IEA based on LZTFL1 (Hsa)

Disease: Bardet-Biedl syndrome 17
A Bardet-Biedl syndrome that has material basis in homozygous or compound heterozygous mutation in the LZTFL1 gene on chromosome 3p21.
Identifier: DOID:0110139
Synonyms: BBS17; LZTFL1-RELATED CONDITION
Parent terms: is a Bardet-Biedl syndrome
